# regulation of glutamate receptor signaling pathway

Organism: Homo sapiens
Source: Harmonizome dataset GO Biological Process Annotations
Set type: biological process
Association: gene-biological process associations from curated gene annotations
Measurement: association by literature curation

Any process that modulates the frequency, rate or extent of glutamate receptor signaling pathway. (Gene Ontology, GO_1900449)

Genes (28):
- SHANK1 (SH3 and multiple ankyrin repeat domains 1)
- DAPK1 (death associated protein kinase 1)
- SHANK3 (SH3 and multiple ankyrin repeat domains 3)
- CRH (corticotropin releasing hormone)
- OPRM1 (opioid receptor mu 1)
- MINK1 (misshapen like kinase 1)
- CACNG2 (calcium voltage-gated channel auxiliary subunit gamma 2)
- MEF2C (myocyte enhancer factor 2C)
- RASGRF1 (Ras protein specific guanine nucleotide releasing factor 1)
- CACNG5 (calcium voltage-gated channel auxiliary subunit gamma 5)
- RASGRF2 (Ras protein specific guanine nucleotide releasing factor 2)
- NLGN2 (neuroligin 2)
- NLGN3 (neuroligin 3)
- PPARGC1A (PPARG coactivator 1 alpha)
- CACNG4 (calcium voltage-gated channel auxiliary subunit gamma 4)
- CACNG7 (calcium voltage-gated channel auxiliary subunit gamma 7)
- CNIH2 (cornichon family AMPA receptor auxiliary protein 2)
- PTK2B (protein tyrosine kinase 2 beta)
- DLG4 (discs large MAGUK scaffold protein 4)
- RELN (reelin)
- NLGN1 (neuroligin 1)
- NETO2 (neuropilin and tolloid like 2)
- CRHBP (corticotropin releasing hormone binding protein)
- GSG1L (GSG1 like)
- CACNG8 (calcium voltage-gated channel auxiliary subunit gamma 8)
- MAPK8IP2 (mitogen-activated protein kinase 8 interacting protein 2)
- CNIH3 (cornichon family AMPA receptor auxiliary protein 3)
- CACNG3 (calcium voltage-gated channel auxiliary subunit gamma 3)

Link: http://amigo.geneontology.org/amigo/term/GO:1900449
